# SOX2-16153702-HESC-human

Organism: Homo sapiens
Source: Harmonizome dataset ChEA Transcription Factor Binding Site Profiles
Set type: transcription factor binding site profile
Association: gene-transcription factor binding site profile associations from low-throughput or high-throughput transcription factor functional studies
Measurement: association by data aggregation

Genes (1080):
AASDH, ABCA5, ABCB10, ABCB7, ABCF2, ABHD11, ABHD16A, ABHD8, ABLIM1, ABTB2, ACIN1, ACO2, ACOT8, ACOX1, ACSBG1, ACTR1A, ACTRT3, ADAM28, ADAMTS16, ADAMTS19, ADAMTSL1, ADAR, ADD3, ADGRL1, ADRA1A,
AGO2, AGPAT4, AJAP1, AJUBA, AK3, AKIRIN2, AKT1S1, ALCAM, ALDH16A1, ALDH7A1, ALPL, AMOTL1, ANKHD1, ANKRD1, ANO8, ANP32A, ANP32B, AP2A1, AP3B1, AP5M1, APEX1, APH1A, APOBEC3D, APOBEC3G, APOBR,
APP, AQP2, ARF3, ARF4, ARFGEF1, ARHGAP1, ARHGAP11A, ARHGEF17, ARID1B, ARID4B, ARIH1, ARL4D, ARL6, ARMC6, ARRDC3, ARSD, ASB18, ASIC4, ATAD2, ATF3, ATF4, ATF6, ATOH1, ATP5PB, ATP6V1G1,
AUH, AVEN, B3GALT4, B4GALT6, BAMBI, BARHL2, BCAT1, BCKDHA, BCL9, BCLAF1, BDH1, BDH2, BHLHE22, BLZF1, BMAL2, BMI1, BMP2, BMP5, BMP7, BMPR2, BMX, BRINP3, BRIP1, BTG1, BTK,
BUB1B, BUB3, C14orf119, C1orf21, C1QA, C20orf96, C2CD2L, C4BPA, C5AR1, C6orf141, C7orf33, C9orf43, CA14, CA2, CA4, CA8, CABLES1, CACNA1A, CACNA2D1, CALM2, CALR, CAPRIN1, CAPZA2, CASP10, CASP9,
CAVIN3, CBLIF, CBX2, CBX3, CBX5, CBX8, CBY1, CCDC171, CCDC198, CCL2, CCN1, CCN2, CCND1, CD82, CD99L2, CDC14B, CDC42BPA, CDC45, CDC7, CDH2, CDH3, CDH6, CDH9, CDK12, CDK14,
CDK16, CDK17, CDK6, CDKAL1, CDX4, CDYL, CEP131, CEP41, CEP85L, CER1, CETN3, CFAP20, CFL1, CHN2, CHPF2, CHRM5, CHRNA1, CHRNB3, CHRNE, CISD1, CLEC1B, CLIC4, CLN3, CLP1, CNOT8,
CNOT9, COL12A1, COL21A1, COMMD3, COMMD7, COPB1, COPS7A, CPS1, CPT1A, CREB3L4, CREG2, CRIM1, CRIPTO, CSAD, CSMD3, CSNK1E, CTH, CXCL5, CYB5R2, CYP1A1, DACH1, DAZL, DCAF11, DDA1, DDX17,
DDX21, DDX39A, DDX5, DGAT2L6, DGLUCY, DHDDS, DHFR2, DHRS3, DHX38, DIAPH3, DIDO1, DKK1, DKKL1, DLL1, DLX1, DLX4, DLX5, DMRT1, DNM2, DPAGT1, DPP3, DPP9, DPPA2, DPPA4, DPYSL2,
DPYSL3, DSCC1, DTNA, DUSP12, DUSP6, DVL2, E2F3, EAPP, EEF2, EGLN3, EGR3, EI24, EIF3F, EIF4G2, ELAVL2, ELMOD1, EMC9, EN1, ENPP2, ENSA, EOMES, EPCIP-AS1, EPHA1, EPHA4, EPM2AIP1,
ERBB2, ERRFI1, ESX1, ETHE1, ETV5, EXOC5, EXOSC5, EXOSC9, EXPH5, FAM13C, FAM180A, FAM204A, FANCC, FANCF, FARSA, FAXDC2, FBXL14, FBXL19, FBXO11, FBXO16, FBXO40, FBXW11, FEM1A, FERD3L, FEZ1,
FEZF2, FGF1, FGF19, FGF2, FGF20, FGFR1, FGFR2, FICD, FIP1L1, FKBP14, FKBP7, FLI1, FLJ44313, FLJ46347, FMO4, FOXA2, FOXB1, FOXD3, FOXJ2, FOXL2, FOXN3, FOXO1, FOXP1, FRAT2, FRS2,
FTL, FTLP3, FUS, FXYD5, FZD1, FZD10, FZD2, FZD3, FZD7, G3BP1, GAD1, GAD2, GADD45G, GALNT3, GALNT8, GAST, GBF1, GBX2, GCM2, GCNT2, GDAP1, GEMIN7, GET3, GFOD3P, GGA1,
GGPS1, GINM1, GJA1, GK2, GLI3, GNA13, GNAI1, GNG10, GOLGA6A, GPC6, GPRC6A, GRAMD2B, GRAP2, GRHL2, GRID2, GRIN3A, GRK3, GRK6, GRM4, GSC, GSK3A, GSK3B, GSPT2, GSX2, GTPBP3,
GUCD1, H1-1, H1-3, H1-5, H2AC12, H2AC13, H2AC14, H2AC16, H2AC17, H2AC18, H2AC20, H2AC21, H2AC25, H2AC8, H2AJ, H2AX, H2BC11, H2BC13, H2BC14, H2BC17, H2BC21, H2BC26, H2BC3, H2BC6, H2BC7,
H2BC8, H2BC9, H3-3B, H3C1, H3C10, H3C11, H3C12, H3C14, H3C3, H3C4, H3C6, H3C7, H4C1, H4C13, H4C14, H4C16, H4C3, H4C4, H4C5, H4C6, H4C7, H4C9, HAND1, HAND2, HAS2,
HBG1, HBG2, HBP1, HDAC2, HDAC9, HECTD2, HELLS, HEPH, HESX1, HEXIM1, HHAT, HHEX, HIF1AN, HLTF, HMCN1, HMG20A, HMOX1, HNRNPA1, HNRNPA2B1, HNRNPC, HNRNPK, HNRNPL, HNRNPUL1, HOXA1, HOXB1,
HOXB13, HOXB3, HOXC4, HOXD13, HPSE2, HSCB, HSD17B12, HSP90AB1, HSPA13, ICMT, ID1, IDH3G, IER5L, IFI16, IFIH1, IGF2BP1, IGF2BP3, IGFBP2, IK, IL12A, IL2RG, ILF2, ILF3, ING4, INHA,
INHBA, INO80C, INSM1, INTS9, IQSEC2, IRX2, IRX2-DT, ISL1, ITIH6, ITPRIP, JADE1, JARID2, JPT1, JUP, KANK1, KAT6A, KATNAL2, KATNBL1, KCNH5, KCNH8, KCNJ1, KCNJ6, KCNMB2, KCNMB4, KCNN2,
KCNN3, KCNQ1DN, KDM3A, KDR, KIAA0586, KIAA1143, KIF11, KIF13A, KIF15, KIF16B, KIF20B, KIF2C, KIFBP, KITLG, KLF17, KLF5, KLHL13, KLHL41, KLHL5, KNTC1, KPNA3, KRT12, KRTAP13-3, KRTAP13-4, LAMA4,
LAMTOR2, LARGE1, LASP1, LBP, LBX1, LCA5, LEFTY1, LEFTY2, LENG9, LETM2, LGI1, LHFPL1, LHPP, LHX2, LHX5, LHX8, LIAS, LIM2, LINGO1, LMO3, LONRF3, LOXL2, LRAT, LRFN3, LRP2,
LRRC2, LRRN1, LRRTM3, LSM3, LSM4, LTBR, LY6G6F, LY96, LYPD1, LYSMD1, LZTS2, MAB21L1, MAGEB3, MAGED2, MAN2C1, MAP3K11, MAP3K12, MAPRE2, MAST1, MAT2B, MCTS1, MDC1, ME3, MED12, MED17,
MED25, MEIS1, MEX3C, MGAT3, MGC39545, MKKS, MLH1, MLLT10, MMP10, MMP16, MNX1, MOBP, MORF4L1, MORF4L2, MOSPD3, MPP4, MRO, MRPL15, MRPL43, MRPL47, MRPS11, MRPS18B, MRPS23, MRPS27, MRPS31,
MSC, MSL3, MTF2, MTM1, MTSS1, MUS81, MYF5, MYL11, MYNN, MYO9A, NAALAD2, NANOG, NBR1, NCBP1, NCDN, NCOA1, NDUFA11, NDUFA2, NDUFB5, NDUFB8, NEBL, NECTIN1, NEDD4L, NEDD9, NELL1,
NEMF, NEUROG1, NEUROG2, NFE2, NFE2L3, NFIA, NFIX, NFYA, NIT1, NKIRAS1, NKTR, NKX2-1, NKX2-2, NKX2-3, NME7, NMU, NOC3L, NOL4, NOL6, NOTCH1, NPAS3, NPR1, NPY2R, NR2E1, NR4A2,
NR4A3, NR6A1, NRL, NSD3, NSUN3, NUCKS1, NUDT4, NUFIP2, NUP160, NUSAP1, OARD1, OAZ2, OBI1, OFCC1, OGA, OGT, OIP5, OLFM2, OLFML2A, OLFML3, OLIG3, ONECUT1, OR2B3, OR3A2, OR3A4P,
OR51I2, OR5AR1, ORC1, ORC6, OSBPL1A, OSGEP, OSR2, OTP, OTX1, OXA1L, PAK1, PARG, PAX2, PAX6, PAXBP1, PCBP1, PCDH12, PCDH17, PCDH8, PCF11, PCSK5, PCYT1B, PDCL, PDE10A, PDF,
PDPN, PDX1, PDZK1IP1, PDZRN4, PER2, PEX13, PEX5L, PGAP3, PGM2L1, PHAX, PHF5A, PHF8, PIF1, PIGN, PIK3R3, PIN4, PIP4P1, PIP5K1C, PIPOX, PITX2, PITX3, PLEK, PLEKHA3, PLEKHA4, PLEKHA8,
PLEKHG3, PLIN2, PLPP1, PLPP5, PNISR, PNMA1, PNP, POLDIP3, POLE3, POLR3E, POLR3G, POM121, POU2F1, POU3F4, POU5F1, PPM1B, PPP1R10, PPP1R11, PPP1R12B, PPP1R14D, PPP1R15A, PPP1R17, PPP1R2, PPP2R1A, PPP2R1B,
PPP2R3A, PPP2R3C, PPP2R5C, PRAC1, PRCC, PRDM14, PRDX1, PREX2, PRICKLE3, PRKAR1A, PRKRIP1, PRNP, PROX1, PRPF19, PRPSAP1, PRSS8, PSEN2, PSMB1, PSMC2, PSMG2, PTCD2, PTCH1, PTF1A, PTGR3, PTHLH,
PTN, PTPN2, PTPN3, PUM1, PWP1, PYDC1, PYGM, RAB15, RAB17, RAB25, RAB30, RAB3GAP2, RAB4B, RAB5A, RAD23A, RAD54B, RANBP10, RASA1, RASGRF2, RASIP1, RASL11B, RAX, RBAK, RBBP9, RBM22,
RBM23, RBM39, RBPMS, RCOR3, RDH10, RDH11, RELCH, REST, RFX1, RFX4, RGCC, RGS10, RGS4, RGSL1, RHD, RIC8B, RIF1, RIPK1, RIPOR3, RMI1, RNASE6, RNF14, RNF144A, RNF24, RNF31,
ROR1, RORB, RPL15, RPL30, RPL36A, RPL7, RPL9, RPLP1, RPRM, RPS18, RPS26, RPS29, RPS3A, RRAGD, RRAS, RRN3, RRS1, RSF1, RTBDN, RTN2, RTP4, RXRG, SALL1, SAP30, SASH1,
SAT1, SAV1, SC5D, SCAF4, SCG3, SCN3A, SCN7A, SCNM1, SCNN1A, SDCCAG8, SDHD, SEMA3A, SEMA6A, SENP2, SENP8, SEPTIN6, SERPINA1, SERPINB4, SESN3, SET, SF3B5, SFPQ, SFRP1, SFRP2, SFXN1,
SGK3, SGMS1, SGTA, SH3GL3, SHC3, SHC4, SHROOM3, SINHCAF, SIX2, SIX3, SKA2, SKIL, SLC10A2, SLC15A2, SLC16A6, SLC17A6, SLC24A2, SLC24A3, SLC25A18, SLC2A12, SLC30A1, SLC38A2, SLC39A1, SLC3A2, SLC44A1,
SLC60A2, SLC7A11, SLC7A5, SLC7A5P1, SLC7A5P2, SLC9A2, SLC9A9, SLCO5A1, SLITRK5, SMAD3, SMARCAD1, SMG7, SMIM3, SNAPC1, SNAPC3, SNRPA, SNRPD3, SNRPN, SNX1, SOCS3, SORT1, SOX2, SOX5, SP2, SP4,
SPAG6, SPAG9, SPATA16, SPCS2, SPIC, SPRED1, SRRM4, SRSF4, SRSF7, SSBP3, SSR4, SSTR1, SSX3, ST3GAL2, ST6GAL2, STAP2, STARD10, STAT3, STC1, STEAP2, STRA6, STXBP2, SUFU, SUGP2, SULF1,
SUSD6, SYNPR, TAF12, TAF15, TAL1, TALDO1, TARBP2, TBC1D10B, TBC1D17, TBL1XR1, TBP, TBX5, TCF20, TCF3, TCF7L2, TDRP, TEAD2, TESK2, TFAP2C, TGIF2, THBS2, THEM4, THOP1, TIA1, TIAL1,
TIMM23, TIMM8B, TIMM9, TIMP4, TJP3, TLE1, TLE2, TLE3, TMC1, TMEM123, TMEM245, TMSB10, TNC, TNFAIP2, TNFAIP6, TNRC6A, TOP2A, TPM3, TRA2A, TRAM1L1, TRIM16, TRIM22, TRIM24, TRIM5, TRIT1,
TRPC4AP, TRPM3, TRRAP, TSC22D1, TSHZ1, TSKS, TSNAXIP1, TSTD2, TTC12, TTF2, TUBB, TUBG1, TXNDC12, TXNL4B, TXNRD1, UBC, UBE2C, UBE2D3, UBOX5, UBP1, UBQLN4, UBR1, UBR5, UFD1, UFM1,
UGT2B10, UGT8, UIMC1, UQCR10, URM1, USO1, USP25, USP37, USP44, USP49, USP7, VASP, VAT1, VCAN, VCPKMT, VIM, VN1R2, VPS35, VPS52, VRTN, VTA1, VWA5A, WBP11, WDFY2, WDR36,
WDR49, WDR77, WHRN, WWTR1, XAB2, XCL1, XK, XPC, YAF2, YPEL4, ZBED3, ZC4H2, ZCCHC14, ZCCHC3, ZCRB1, ZDHHC14, ZEB2, ZFHX3, ZFP36L1, ZFYVE19, ZIC1, ZIC2, ZIC3, ZIC4, ZIC5,
ZNF140, ZNF175, ZNF180, ZNF184, ZNF217, ZNF222, ZNF224, ZNF225, ZNF227, ZNF281, ZNF286A, ZNF296, ZNF300, ZNF331, ZNF335, ZNF408, ZNF416, ZNF547, ZNF548, ZNF566, ZNF569, ZNF570, ZNF575, ZNF613, ZNF646,
ZNF664, ZNF665, ZSCAN2, ZSCAN9, ZSWIM3

Study: PMID:16153702
